Compound: felodipine
Species: Homo sapiens
Database: DSigDB
Evidence: text mining of abstracts

Genes named with it (3):
- ACE (angiotensin I converting enzyme): PMID 21118177, 20540436, 24910980, 24488616, 23523569, 21982385
- DSC2 (desmocollin 2): PMID 23614872, 22732266, 24411363, 22359158, 23470351
- HLP (hyperkeratosis lenticularis perstans): PMID 21950148, 23188647, 25005602, 23881850, 20706860, 20706860
